# podocyte

Organism: Homo sapiens
Source: Harmonizome dataset GeneRIF Biological Term Annotations
Set type: biological term
Association: gene-biological term associations from literature-supported statements describing functions of genes
Measurement: association by literature curation

A modified epithelial cell of the capsular epithelium of the renal glomerulus, having a small perikaryon and a number of primary and secondary footlike radiating processes (pedicels) that interdigitate with those of other podocytes and embrace the basal lamina of glomerular capillaries. (BRENDA Tissue and Enzyme Source Ontology, BTO_0002295)

Genes (87):
- BMP7 (bone morphogenetic protein 7)
- PRKCI (protein kinase C iota)
- TGFB1 (transforming growth factor beta 1)
- APOE (apolipoprotein E)
- KCNMA1 (potassium calcium-activated channel subfamily M alpha 1)
- IGF2 (insulin like growth factor 2)
- IQGAP1 (IQ motif containing GTPase activating protein 1)
- ACTN4 (actinin alpha 4)
- NOD2 (nucleotide binding oligomerization domain containing 2)
- TNF (tumor necrosis factor)
- UBC (ubiquitin C)
- SLC4A1 (solute carrier family 4 member 1 (Diego blood group))
- CRK (CRK proto-oncogene, adaptor protein)
- ACTA1 (actin alpha 1, skeletal muscle)
- CTNNB1 (catenin beta 1)
- MIR21 (microRNA 21)
- LMX1B (LIM homeobox transcription factor 1 beta)
- PARD6A (par-6 family cell polarity regulator alpha)
- MYH9 (myosin heavy chain 9)
- WT1 (WT1 transcription factor)
- CCL2 (C-C motif chemokine ligand 2)
- OLFML2A (olfactomedin like 2A)
- TNFRSF12A (TNF receptor superfamily member 12A)
- PDLIM2 (PDZ and LIM domain 2)
- NOX5 (NADPH oxidase 5)
- MMP9 (matrix metallopeptidase 9)
- KDR (kinase insert domain receptor)
- WNT1 (Wnt family member 1)
- S100A4 (S100 calcium binding protein A4)
- INF2 (inverted formin 2)
- COL17A1 (collagen type XVII alpha 1 chain)
- PLAUR (plasminogen activator, urokinase receptor)
- CLIC5 (CLIC family member 5)
- PDLIM1 (PDZ and LIM domain 1)
- PLEKHH2 (pleckstrin homology, MyTH4 and FERM domain containing H2)
- ZHX3 (zinc fingers and homeoboxes 3)
- CRKL (CRK like proto-oncogene, adaptor protein)
- CMIP (c-Maf inducing protein)
- CCR2 (C-C motif chemokine receptor 2)
- NPHS2 (NPHS2 stomatin family member, podocin)
- PTPRO (protein tyrosine phosphatase receptor type O)
- TLR9 (toll like receptor 9)
- GIPR (gastric inhibitory polypeptide receptor)
- SHC1 (SHC adaptor protein 1)
- SPP1 (secreted phosphoprotein 1)
- CFL1 (cofilin 1)
- APOL1 (apolipoprotein L1)
- VEGFC (vascular endothelial growth factor C)
- RHOD (ras homolog family member D)
- DDN (dendrin)
- TNFSF12 (TNF superfamily member 12)
- EDN1 (endothelin 1)
- IL17A (interleukin 17A)
- CD151 (CD151 molecule (Raph blood group))
- NPHS1 (NPHS1 adhesion molecule, nephrin)
- HIP1 (huntingtin interacting protein 1)
- CD2AP (CD2 associated protein)
- TNFRSF11A (TNF receptor superfamily member 11a)
- ITGB1 (integrin subunit beta 1)
- MTOR (mechanistic target of rapamycin kinase)
- SYNPO (synaptopodin)
- CTSL (cathepsin L)
- FERMT2 (FERM domain containing kindlin 2)
- KLF15 (KLF transcription factor 15)
- VEGFA (vascular endothelial growth factor A)
- WTAP (WT1 associated protein)
- FN1 (fibronectin 1)
- MET (MET proto-oncogene, receptor tyrosine kinase)
- KIRREL1 (kirre like nephrin family adhesion molecule 1)
- SP1 (Sp1 transcription factor)
- ITGB3 (integrin subunit beta 3)
- PDSS2 (decaprenyl diphosphate synthase subunit 2)
- RPH3A (rabphilin 3A)
- EZR (ezrin)
- INPPL1 (inositol polyphosphate phosphatase like 1)
- ITGA3 (integrin subunit alpha 3)
- NFASC (neurofascin)
- CR1 (complement C3b/C4b receptor 1 (Knops blood group))
- ZHX1 (zinc fingers and homeoboxes 1)
- PODXL (podocalyxin like)
- PARD3 (par-3 family cell polarity regulator)
- PLAU (plasminogen activator, urokinase)
- ANGPTL4 (angiopoietin like 4)
- TNFSF11 (TNF superfamily member 11)
- ZHX2 (zinc fingers and homeoboxes 2)
- SLC7A6 (solute carrier family 7 member 6)
- WTIP (WT1 interacting protein)
